Gene list: HARA
Species: Homo sapiens
Database: Harmonizome dataset CCLE Cell Line Gene CNV Profiles
Description: cell line derived from lung (Cancer Cell Line Encyclopedia)
Set type: cell line
Association: gene-cell line associations by copy number variation of gene across cell lines
Measurement: copy number variation by microarray

High copy number (1209):
LGALS9B, KLHL18, ALDH3A2, ALDH3A1, FAM27E5, PTPN23, PDHX, CDRT15L2, SLC47A2, ULK2, LRRC4C, DHRS7B, SPECC1, USP22, KCNJ12, KCNJ18, NATD1, EXOC6, MAP2K3, CYP26A1, CCDC144NL, CCDC144CP, LINC02693, AKAP10, CYP26C1,
TMEM11, MYOF, KLHL14, PAMR1, DSC3, DSC2, DSG1, DSC1, DSG4, DSG2, LOC100652770, DSG3, CCDC178, SLC14A1, SIGLEC15, PSTPIP2, EPG5, SLC14A2, MIR129-2, HNRNPKP3, MIR670, API5, TTC17, SEC14L1P1, ALKBH3-AS1,
C11orf96, HSD17B12, ALKBH3, CHST1, ACCS, EXT2, ALX4, CD82, ACCSL, SYT13, LOC221122, PRDM11, TP53I11, ASXL3, RYR2, TSPAN18, LINC02716, LOC100507384, RAG1, RAG2, TRAF6, IFTAP, COMMD9, PRR5L, MIR1343,
OR8D4, OR6X1, OR4D5, OR6T1, OR6M1, TMEM225, OR10S1, OR10G7, OR8B2, OR8B3, OR8B8, OR10G4, OR10G9, OR10G8, OR8D2, OR8B4, OR8G5, OR8G1, VWA5A, OR8D1, FYRD1, PANX3, SPA17, SIAE, ESAM,
NRGN, VSIG2, MSANTD2, OR8B12, TMEM218, HEPN1, HEPACAM, ROBO3, ROBO4, OR8A1, CCDC15, OR8G2P, RPUSD4, GSEC, SIRAL1, SRPRA, FOXRED1, TIRAP, DCPS, IGF2BP2, SENP2, TMEM41A, LIPH, CPE, EPHA6,
LINC00640, FRMD6, FRMD6-AS2, CD44, SLC1A2, LINC00615, MIR3973, LDLRAD3, SNRPN, WBP11P1, SLC35C1, FREY1, MAPK8IP1, CRY2, PEX16, LARGE2, PHF21A, SHOX, PPP2R3B, ST3GAL4, APIP, PKNOX2, PTGER2, KIRREL3, PTGDR,
DLGAP5, LGALS3, FERMT2, GNPNAT1, ERO1A, PSMC6, STYX, FLJ36000, NRG1-IT3, LOC100507205, TXNDC16, CCER1, GPR137C, ARL6, RIOX2, CRYBG3, LATS1, EPYC, KRT16P3, UQCC4, TMEM204, SLC37A2, RNF138, SLC25A52, RNF125,
TRAPPC8, B4GALT6, MEP1B, TTR, SNORD127, FKBP3, PRPF39, MIS18BP1, FANCM, KLHL28, TOGARAM1, RAB1A, SLC1A4, LOC400958, CEP68, ACTR2, CNIH1, CGRRF1, GMFB, MIR4308, CDKN3, WDHD1, SOCS4, SAMD4A, MAPK1IP1L,
GCH1, DDHD1, MIR5580, LOC100289656, PDCD6IPP2, GOLGA6L7, NID2, CCDC154, CLCN7, IFT140, PTX4, KTN1, KTN1-AS1, LINC00520, RPL13AP3, TBPL2, ATG14, FBXO34, PRIMPOL, DORIP1, MIR548F2, MTRNR2L1, FJX1, TRIM44, NSMCE3,
OR2T3, LOC100507501, TFAP4, SRL, EXOC5, SPRED2, RPL10L, TBC1D1, ZNF202, SCN3B, KLF3-AS1, KLF3, TLR1, TLR6, TLR10, FRMD6-AS1, TMEM260, OTX2, OTX2-AS1, PELI2, RTRAF, WHAMMP2, BMP4, PRPSAP2, SACK1G,
SLC5A10, TELO2, KRT17P5, EVPLL, MIEF2, SHMT1, SMCR8, LLGL1, FLII, ALKBH5, MYO15A, TOP3A, DRC3, DRG2, ATPAF2, TOM1L2, GID4, ABHD12B, TMX1, PYGL, DMAC2L, CDKL1, ATL1, MAP4K5, SAV1,
NIN, FSCB, DUSP26, TRIM9, RNF122, TTI2, MAK16, POFUT3, SLC47A1, RNF112, LINC00278, RPS4Y1, ZFY, XGY2, SRY, FBXW10, TVP23B, FOXO3B, ZNF286B, TRIM16L, UBE3A, FAN1, LOC283710, MTMR10, MIR211,
KLF13, OTUD7A, MIR548Y, GABRA5, HSDL2, L2HGDH, SOS2, FAM106A, CCDC144BP, WHAMMP1, LGALS9C, MFAP4, MAPK7, EPN2-AS1, B9D1, EPN2-IT1, MIR1180, ENTREP2, TBC1D28, HERC2P10, INTS2, SNORD115-47, SNORD115-42, SNORD115-45, SNORD115-44,
SNORD115-41, SNORD115-40, SNORD115-48, HERC2, GRAP, OR2T2, TRPM1, OCA2, LINC00648, APBA2, NACA2, TJP1, USP32P2, PROS1, LOC642236, NDN, HERC2P9, EPN2, TPRG1-AS2, TPRG1, LOC606724, SLX1A-SULT1A3, SLX1A, SLX1B, LOC388242,
BOLA2, LOC613038, SULT1A4, SULT1A3, BOLA2B, SLX1B-SULT1A4, MIR4715, GNG2, TBX4, MED13, SNORD115-1, SNORD115-20, SNORD115-23, SNORD115-22, SNORD115-25, SNORD115-24, SNORD115-26, SNORD115-28, SNORD115-37, SNORD115-33, SNORD115-30, PWAR4, SNORD115-34, SNORD115-35, SNORD115-38,
SNORD115-39, SNORD115-14, SNORD115-16, SNORD115-17, SNORD115-27, SNORD115-18, SNORD115-19, SNORD115-13, LINC01588, LINC01599, VCPKMT, ARF6, POLE2, LRR1, RPS29, RPL36AL, MGAT2, DNAAF2, LRP4, LRP4-AS1, GABRB3, SMG1P2, NEMF, KLHDC2, KLHDC1,
MDGA2, MAGEL2, LINC00929, CES1, ATP10A, PGS1, BRIP1, PWAR1, SNORD115-2, SNHG14, SNORD115-21, SNORD115-31, SNORD115-15, SNORD115-32, SNORD116-8, SNORD116-5, SNORD116-7, SNORD116-2, SNORD116-6, SNORD116-25, SNORD116-27, SNORD116-21, SNORD116-10, SNORD116-12, SNORD116-24,
SNORD116-26, SNORD116-22, SNORD116-23, SNORD116-28, SNORD116-4, SNORD116-1, SNORD116-20, SNORD116-29, SNORD116-19, SNORD116-18, SNORD116-11, SNORD116-13, SNORD116-15, SNORD116-14, SNORD116-17, SNORD116-16, SNORD64, SNORD107, SNORD108, PWARSN, PWAR5, SNORD116-9, SNORD116-3, SNORD67, PTBP3,
MIR5582, NPAP1, ARHGAP11A, NRG1, MIR5009, DNAH17, SNURF, ARFGAP2, PACSIN3, PWRN2, CKAP5, CYFIP1, TUBGCP5, COMMD8, FLJ46066, SOX2, SOX2-OT, LOC283683, GABRA4, COX7B2, MKRN3, MIR4508, LINC02249, CREB3L1, CHRM4,
DGKZ, MIR4688, MDK, MIR3160-1, MIR3160-2, HARBI1, GRAPL, ATG13, CHRNA7, PWRN1, ZNF408, AGBL2, FNBP4, OR4S1, ARHGAP1, SPMIP3, LOC100128714, SPI1, MADD, MYBPC3, SLC39A13, RAPSN, PSMC3, CELF1, DDB2,
NR1H3, ACP2, MTCH2, LRFN5, CSTPP1, GOLGA8S, NIPA1, NIPA2, OR4C3, OR4X1, OR4X2, OR4B1, ZNF623, TBCD, AMBRA1, SYT4, SLC6A4, BLMH, NUP160, NRBP2, PUF60, MIR937, SCRIB, SNORD115-3, SNORD115-4,
SNORD115-6, SNORD115-7, SNORD115-8, PTPMT1, KBTBD4, FAM180B, NDUFS3, C1QTNF4, NLRC4, YIPF4, SLC30A6, MIR4664, SACK1H, IQANK1, F2, ATP10D, RIT2, MIR4765, WHAMMP3, OR4C45, KIRREL3-AS2, GOLGA8DP, EPPK1, SPAST, ATP2B1-AS1,
SNORD115-43, SNORD115-29, SNORD115-36, SNORD115-11, SNORD115-10, CCDC166, LINC02878, MAPK15, SNORD115-5, SNORD115-9, SNORD115-12, GOLGA6L1, PHOX2B, MIR661, PHLDA1, CETN1, GABRG3, TTC27, CNGA1, NIPAL1, CPA3, TXK, AGTR1, CPB1, CHRFAM7A,
RLIG1, ZC3H11D, CEP290, TMTC3, KITLG, SCX, HSF1, BOP1, DGAT1, CATSPERQ, SCRT1, OR4A47, EXOSC4, SHARPIN, MAF1, CYC1, WDR97, GRINA, GPAA1, PARP10, SPATC1, OPLAH, ZNF34, ZNF251, PPP1R16A,
LRRC24, LRRC14, C8orf82, ARHGAP39, RECQL4, SLC33A2, MIR3167, KIRREL3-AS3, GPT, SEC23A, PTPRJ, SLC10A4, POC1B-GALNT4, GALNT4, ATP2B1, PYCR3, ZAR1, TIGD5, GSDMD, ZNF707, SLC52A2, FBXL6, GABRB1, ZC3H3, SNORD109A,
SNORD109B, PLEC, NAP1L1, KC6, SLAIN2, MAFA, RHPN1, RHPN1-AS1, MIA2, GEMIN2, LOC100288846, TRAPPC6B, PNN, SLC39A4, VPS28, CPSF1, MIR939, MIR1234, NFXL1, CORIN, ADCK5, PIK3C3, TONSL, SHISA3, C8orf33,
ZNF517, RPL8, COMMD5, ZNF7, NAPRT, MIR4319, MROH6, SETBP1, ZNF250, EEF1D, NAALADL2-AS3, GABRG1, MROH1, HGH1, FOXH1, GFUS, FDX1, ZNF16, KIFC2, FBXO33, LIMCH1, MGAT4C, LOC728084, LINC00639, GABRA2,
TMED10P1, ZNF252P-AS1, BEND4, GRXCR1, MKRN9P, DCAF4L1, SLC30A9, ZNF252P, TMEM33, MIR139, PDE2A, ZNF696, ZFP41, GLI4, LINC00645, OCIAD1, CLEC14A, SSTR1, TOP1MT, UCHL1, LYPD6B, ZFTRAF1, OCIAD2, TP53TG3D, ATP8A1,
ACVR2A, ORC4, KIF5C, EPC2, LINC00869, ARAP1, H2BC18, MIR5586, FOXG1, MIR4789, NSUN7, PEX5L, UNC5D, GUF1, GNPDA2, RBM47, YIPF7, MIR558, ZC3H12C, CWH43, POC1B, DUSP6, TNK2, RDX, STARD10,
MIR4692, ATG16L2, LINC01551, C11orf87, USP13, MRPL47, NDUFB5, ACTL6A, TTC14, CCDC39, POTEF, ZNF184, POGLUT3, DDX10, ACAT1, CUL5, EGLN3, FRYL, KLHL2, MFN1, GNB4, ZNF639, COCH, LOC100506071, APBB2,
MIR4503, SLC25A21-AS1, RPS26P11, PHOX2A, INPPL1, FOLR2, MAGEE1, LOC643923, FOLR3, FOLR1, KCNMB3, AEBP2, SLN, DRAM1, LOC100288637, SPTSSA, CFL2, BAZ1A, NPAT, ATM, NAP1L2, NAP1L6P, CDX4, RLIM, IGBP1P1,
EXPH5, DNAJC19, FXR1, G2E3, SCFD1, GPIHBP1, CLPB, IQSEC3, MIR624, AP4S1, STRN3, HECTD1, WWOX, PBDC1, MIR1911, MIR1298, ALKBH8, POU6F2, LAMTOR1, ANAPC15, RAN, TBX2, WASHC3, EAPP, DTD2,
NUP37, GPR33, LINC01257, RAB39A, RIMBP2, C12orf42, ZMAT3, UTP20, SPIC, FOXA1, ARL1, MAGEE2, TTC3P1, STX2, MYBPC1, IGF1, SYCP3, CHPT1, STAB2, MAP2K4P1, PABPC1L2B, PABPC1L2A, UBE2MP1, PMCH, XIST,
MIR374A, MIR374B, MIR421, MIR374C, ZCCHC13, MIR545, LINC00485, ASCL1, PARPBP, TBL1XR1, SLC41A2, LY6E, LY6S-AS1, FLJ44635, PIN4, ERCC6L, RTL5, LINC02875, SNORA35, MIR1912, MIR764, MIR1264, MIR3165, LRTOMT, RPS4Y2,
TTTY10, EIF1AY, HEATR5A, GNPTAB, SLC5A8, C11orf65, MIPOL1, SLC16A2, JPX, PAH, NEXMIF, MIR135A2, PRKD1, MIR4303, LINC00907, ADGRB1, LINC01014, ACTL7B, ACTL7A, TCP11L2, KCTD8, NALF2, ELP1, PJA1, CKAP4,
POLR3B, NUAK1, TTTY5, RBMY2FP, JRK, LYPD2, SLURP1, THEM6, MIR1251, NR4A2, PPP2R3C, FAM177A1, PAX9, ARC, ANO4, GML, CYP11B1, PSCA, LOC100288181, LY6K, PRORP, SLC17A8, CYP11B2, LY6E-DT, ALDH1L2,
PSMA6, CITED1, PHKA1, RPS4X, GCNA, CXCR3, INSM2, NFKBIA, GAS2L3, NR1H4, RNA5SP411, ACTR6, GOLGA2P5, RBMY2EP, MIR1827, MIR448, PTP4A3, MROH5, ADGRD1, TTTY13, PLEKHA5, LINC00578, CLLU1-AS1, CLLU1, SNORD96B,
MIR3978, NXT2, BTG1, BRMS1L, FTX, PTCSC3, KCNMB2, BIRC6, RALGAPA1, GPD2, TMEM263, MIR3922, MTERF2, PRDM4, ASCL4, PWP1, PDZD11, P2RY4, AWAT1, NT5DC3, NDUFA12, NKX2-8, NKX2-1, WASHC4, LOC100132741,
LINC00891, OGT, INGX, LY6H, FOXO4, SNX12, IL2RG, CXorf65, NLGN3, HDAC8, MED12, DEPDC4, TDG, HSP90B1, UQCC6, MIR3652, SCYL2, GPR20, LINC01300, SFSWAP, RNF121, IL18BP, NUMA1, SNX6, TRPC5OS,
TRPC5, P2RX2, LRCOL1, ARHGAP5-AS1, FAR2P1, GDPD2, DLG3, TEX11, PXMP2, PGAM5, TMEM164, LINC00051, KCNE5, GUCY2F, MIR4472-1, DENND3, PLEKHG7, TSNARE1, LINC01619, NOL4, FCHSD2, TSIX, SLC9A7P1, CHRAC1, ZDHHC15,
LOC643770, LOC100505978, GUCY1A2, NEDD1, CRY1, EFNB1, KRT19P2, MIR492, ARR3, RAB41, SFTA3, MBIP, PHETA1, ABCB7, LOC100129216, TTC41P, TAF1, NONO, ITGB1BP2, GJB1, ZMYM3, SLC7A3, NHSL2, MMP17, SLC45A4,
DDX51, NOC4L, PUS1, SRP54, POLE, CAPN6, DCX, ALG13, NPAS3, MIR4329, AMOT, LINC02167, ARHGAP5, DEFB108B, SLC4A10, MARCHF7, CD302, KIF4A, MIR4497, WDSUB1, AKAP6, TRPV4, GLTP, TCHP, ZCCHC12,
GIT2, C12orf76, ANKRD13A, ANKLE2, TBR1, PSMD14, KCNK9, ACSL4, MIR3612, CHIC1, NUBPL, TRAPPC9, LOC100133315, HCFC2, NFYB, C12orf75, TXLNGY, BCORP1, KDM5D, ACVR1C, YIPF6, TAF9B, SLC15A4, RIC8B, MIR548M,
GLT1D1, MIR1468, NOPCHAP1, TTTY14, NR2C1, SH2B3, GLT8D2, AGO2, FGD6, DCN, EP400, ULK1, GALNT9, SNORA49, EP400P1, LOC100130238, CCDC63, ERMN, PPP1CC, SLC25A3, SNORA53, FAM86C1P, PSMD10, RMST, MIR4785,
NOTCH1, RFX4, LOC100287944, FOXN4, LOC100190940, GCG, DPP4, PIWIL1, ACACB, DOCK11, LONRF3, FZD10, FZD10-AS1, FAM222A, FAM222A-AS1, HVCN1, MRPL42, SNRPF, GOLGA3, UBE2N, IFT81, TANK, GPR174, P2RY10, ITM2A,
MIR4328, FRMD8P1, TBX22, CHFR, TMPO, TMPO-AS1, MID2, LOC728739, APPL2, STARD8, CYSLTR1, LPAR4, RTL3, BRAP, ACVR1, CYTIP, TENT5D, GALNT5, CUX2, VEZT, MYL2, VHRT, MIR331, MIR3685, SLC35F2,
FICD, ISCU, SART3, CMKLR1, LUM, CORO1C, WSCD2, GCA, KERA, IFIH1, FAP, LHFPL1, ABTB3, VSIG1, ATG4A, COL4A6, EEA1, BAZ2B, MIR5700, CEP83-DT, ANAPC7, USP30-AS1, WDR44, MIR1277, IL13RA1,
ALKBH2, USP30, UNG, SVOP, DAO, TEX13A, ELK3, SSH1, CDK17, TCTN1, SOCS2-AS1, SOCS2, MMAB, ZC3H12B, LAS1L, MVK, ASB12, AMER1, CRIPTO3, CHRDL1, ATXN2, TSC22D3, PYDC2, GMNC, SERTM2,
EDA2R, OPHN1, AR, PGK1, TANC1, ARHGEF9, FBRSL1, LINC02393, PLA2R1

Low copy number (672):
KCNIP4-IT1, MAP3K13, ELOVL2-AS1, TBC1D19, SLC9B1, TENM4, SBF2, LGR4, MIR4490, NAALAD2, TRIM77, CHORDC1, JRKL, CCDC82, LOC100506990, ANKRD42, CCDC90B, PCF11, RAB30-DT, SNORA70E, DDIAS, PRCP, RAB30, FAM181B, ZNF791,
EED, HIKESHI, CCDC89, CCDC81, MIR1260B, FZD4, OR7E2P, LOC100506368, PRSS23, MIR548AL, ANKRD49, MRE11, IZUMO1R, HEPHL1, PIWIL4, KDM4D, CWC15, KDM4E, SRSF8, SNORA8, TAF1D, BKGD, SCARNA9, SNORD5, SNORD6,
MIR1304, SNORA25, SNORA1, SNORA32, SNORA18, SNORA40, MED17, VSTM5, SLC36A4, LOC100505835, LINC00906, FAM76B, SNX13, CEP57, UQCRFS1, UBE3D, DOP1A, PLEKHF1, URI1, POP4, C19orf12, LOC729732, TRIM49C, AMOTL1, GPR83,
TMEM135, NEDD4L, CREBZF, TMEM126B, TMEM126A, TBPL1, ZNF473, PICALM, SENP7, OR4N2, NBDY, CTSC, GRM5-AS1, C11orf97, MTNR1B, CEP295, PANX1, BRCA2, PGRMC2, FUT4, VSTM2B, SGSM3, WRN, LINC00312, NOX4,
MTMR2, RAB38, PRDM10, PRDM10-DT, ZBTB44, ST14, ADAMTS15, TMEM45B, KCNJ5-AS1, KCNJ1, APLP2, NFRKB, FLI1, SENCR, SESN3, FOLH1B, JRKL-AS1, TRIM64, DEUP1, UBTFL1, IRF1, CARINH, NTSR1, SYTL2, COLCA1,
POU2AF2, ARHGAP20, LINC00536, HSPA4, UQCRQ, SOWAHA, LEAP2, SHROOM1, GDF9, ZCCHC10, IL4, CCNI2, SEPTIN8, KIF3A, MIR1289-2, KCNJ5, TYR, PHF14, ARHGAP32, CFAP300, ANGPTL5, CEP126, MAGI1-AS1, WT1, MIDEAS,
MIR548AN, ENDOD1, SNX19, MIR3920, FUT8, POU2AF3, THEMIS, AFF4, SMCO4, CCDC83, ELMOD1, DDI1, PPP2R1B, HSPB2-C11orf52, HSPB2, ALG9, DLAT, C11orf52, DIXDC1, FDXACB1, CRYAB, PIH1D2, TEX12, NKAPD1, IL18,
PLET1, BARX2, BCO2, SDHD, TIMM8B, TMEM123, ARHGAP42, FAT3, FSTL4, SNAR-H, MZT2B, CFAP68, MIR34C, MIR34B, HOATZ, LAYN, ACAD8, THYN1, VPS26B, JAM3, SPATA19, B3GAT1, MMP12, MIR4693, SIK2,
PTS, ADAMTS8, BIRC3, BIRC2, YAP1, HAUS1, WT1-AS, LMCD1, ARK2N, CCZ1, MMP7, BTG4, HDHD2, NCAPD3, GLB1L3, MMP13, DCUN1D5, MAML2, OLA1, VRK3, KCNIP4, TNR, ATP5F1A, RPL17, MIR1539,
SNORD58A, SNORD58C, SNORD58B, RPL17-C18orf32, C18orf32, GSTTP2, ACAA2, SCARNA17, TP53AIP1, ELOA2, ELOA3BP, ELOA3P, ELOA3DP, IER3IP1, IGSF9B, MIR4697, GLB1L2, MIR4743, MC4R, CCNE1, CDH4, ETS1, C18orf54, STARD6, NCAM1,
MIR3591, MIR122, PRR15L, PNPO, MIR4744, PMAIP1, CARMIL1, ZBTB7C, SNORA37, POLI, NARS1, FECH, BOD1L2, ST8SIA3, LIPG, DYNAP, SMAD7, TXNL1, ZNF532, ARK2C, SWT1, CCDC68, RAB27B, LMAN1, RAX,
GRP, LOC100128239, LOC100505549, ATP8A2, VPS53, B3GAT1-DT, PDGFD, CNTN6, LOC100505474, HP, HPR, TRIM49, MBD1, CFAP53, CXXC1, TUBA3E, SMAD2, OACYLP, CPLX4, ATRNL1, PIAS2, SGK1, MIR4320, COL15A1, LINC-ROR,
ST8SIA5, PCNX2, ONECUT2, SKA1, DYM, SERPINB2, HMSD, SERPINB13, SERPINB12, SERPINB7, VPS4B, SEC11C, KDSR, GSTT1, LOC391322, SERPINB3, MBD2, LOC284395, PGR, ZCCHC2, TRPC6, KATNAL2, MIR4529, LOC400654, SERPINB4,
ALPK2, LMCD1-AS1, ATP8B1, SERPINB10, CDH20, SDHAP2, DYNC2H1, SERPINB5, HIVEP3, RTTN, CNDP1, ZNF407-AS1, CNDP2, LOC100131655, SMIM21, TSHZ1, PTGR3, LINC00908, DAPK1, PHLPP1, ANAPC1P1, ZNF236, DIPK1C, SERPINB8, SLC66A2,
HSBP1L1, TXNL4A, MAGI1, RELCH, MRGPRF, RNF152, CD226, TMSB10, CD8B, GALR1, ZNF516, SALL3, MRGPRD, C11orf24, FUNDC2P2, POMZP3, LOC100133091, SRPX2, TPCN2, LOC339298, SMYD1, FABP1, MIR4780, TCF4, RBFA,
CBLN2, PARD6G-AS1, TRABD2A, LOC90784, SUCLG1, IGHMBP2, TSPAN6, SYTL4, TNMD, THNSL2, LOC100505817, DHX40, KRCC1, SMARCB1, FOXI3, TCEAL1, TCEAL4, TCEAL3, SOCS6, CHMP3, KDM3A, ZNF407, TNFRSF11A, TCEAL6, GPRASP2,
BEX5, NXF4, RAB11FIP5, ADNP2, UBE2DNL, SATL1, NDUFS8, MIR4691, ALDH3B1, INPP4B, GGCX, LOC100630918, MAT2A, MRPL21, MRO, PCDH19, EIF2AK3, SPMIP9, RPIA, RAB40A, BEX3, TCEAL7, TCEAL8, TCEAL5, TMEM31,
TCEAL9, BEX2, BEX4, PCGF1, TLX2, LBX2-AS1, LBX2, DOK1, CCDC142, MTHFD2, HTRA2, LOXL3, TTC31, DQX1, AUP1, MRPL53, WBP1, MOGS, INO80B-WBP1, INO80B, CTIF, MOB1A, BOLA3-DT, KCMF1, DGUOK,
TET3, RAB40AL, TMSB15A, GPRASP1, GPRASP3, LINC00630, ARMCX5-GPRASP2, ARMCX5, ZMAT1, ARMCX1, RNF103, SPR, EMX1, SFXN5, CCT7, SMYD5, NOTO, PRADC1, NAP1L3, POF1B, ZNF711, TCIRG1, KMT5B, LINC00305, DNAH6,
MIR4779, TGOLN2, LOC284950, POLR1A, CAPG, VAMP5, VAMP8, SH2D6, RNF181, C2orf68, TMEM150A, GNLY, ATOH8, USP39, SFTPB, PARD6G, OR2T10, FBXO41, C2orf78, STAMBP, TPRKB, DUSP11, ACTG2, NAT8B, DSEL,
OR2T11, MRPL35, GAL, TESMIN, MIR5000, LGALSL, MIR4434, LOC339807, PAIP2B, MPHOSPH10, MAPK4, DCTN1, DCTN1-AS1, RTKN, C2orf81, WDR54, MORF4L2, MORF4L2-AS1, BEX1, SNORD94, PTCD3, HK2, SLC4A5, SEMA4F, M1AP,
LOXHD1, SNRPG, SNRNP27, NFU1, LOC100133920, BOLA3, CYP26B1, TCEAL2, NOX1, CSTF2, ARMCX2, ARMCX4, GLA, TAF7L, BTK, TIMM8A, HNRNPH2, RPL36A, RPL36A-HNRNPH2, XKRX, FAM133A, ZNF638, LRP5, CHKA, ELMOD3,
ST3GAL5, GCFC2, EGR4, NAT8, ALMS1, FIGLA, CLEC4F, VAX2, OR7E91P, TEX261, ANKRD53, LOC100505776, ANKRD36BP2, TGFA, LOC643486, NFATC1, LOC285074, CD207, PCBP1, PCBP1-AS1, LINC01816, C2orf42, SERTAD2, TIMCC, IMMT,
TIMM21, C18orf63, FBXO15, BMP10, GKN2, CYB5A, MXD1, ASPRV1, MIR3126, CDH19, PCYOX1, ATP9B, TIA1, CENPI, ARMCX6, ARMCX3, TRMT2B, TMEM35A, PELI1, CDH7, NAGK, UNC93B1, RETSAT, GMCL1, ATP6V1B1,
LINC01630, MEX3C, ACOT11, AFTPH, LOC400655, PLP1, GLRA4, EVA1A, CFHR3, MIR4436A, ANTXR1, GFPT1, MIR5011, UGP2, FBXO48, NXF5, LOC644838, ETAA1, C1D, APOOL, SDHAP1, ME2, SNORA36C, PPP6R3, MEIS1-AS3,
POU3F4, CPT1A, TGIF2LX, PIGN, RAB9B, NXF3, NTM, PLEK, DRP2, DYSF, APLF, CNRIP1, PNO1, CYLC1, HDX, ANXA4, AAK1, MIR4778, SERPINB11, EXOC6B, POLE4, ZNF716, GKN1, SPDYE1, TCF7L1,
ACTR3BP2, ARL13A, C7orf25, MRPL32, PSMA2, ALLC, FAM133DP, LINC00309, DNAAF10, POLR2J4, PPP3R1, REG3A, REG1CP, UBE2D4, URGCP-MRPS24, MRPS24, URGCP, MIR3943, BLVRA, ALMS1P1, FAM90A10, FAM90A7
